PPI Hubs BioGRID 2018
Organism: Caenorhabditis elegans
Source: WormEnrichr
Each entry lists interaction partners of the named gene.

stam-1: lov-1, ehs-1, ubq-1, hgrs-1, itsn-1, stam-1, rab-5, zipt-2.3
daf-22: prx-5, T11B7.2, ant-1.1, CC8.1, pinn-4, spi-2, hpl-1
csn-1: cul-3, cif-1, tac-1, csn-3, csn-2, csn-5
ric-8: phdh-1, nhr-41, eef-1A.1, tsp-8, goa-1, rps-18, dlat-1, asp-1
pph-4.1: F25B3.5, EEED8.3, dnc-2, dnc-3, ppfr-4, arp-1, ifb-1
Y76A2B.5: ztf-1, usip-1, cdd-2, pccb-1, cpr-5, metr-1
ZC434.8: rps-3, pqn-83, men-1, asna-1, hsp-90, F33D11.10
ubq-2: W05B5.1, prx-5, prx-14, CC8.1, thum-1, ubql-1, ahcy-1, F38B7.2
lap-1: daf-3, W02H5.1, ZK632.10, lap-1, lbp-6, T11G6.7, F12F6.1
tnc-2: tni-3, tni-4, tni-1, unc-27, Y39B6A.1, vit-5, rip-1, act-4
lec-3: ZK666.8, hpo-34, hsp-43, F09F7.5, C14F11.4, F26F2.3, T07C4.3, gpd-3
hcp-4: kbp-5, ndc-80, knl-3, mis-12, knl-1, mesp-1, him-10
ubc-9: sop-2, atn-1, ran-2, arl-13, brd-1, tbx-2, smo-1, ubc-9
bar-1: apr-1, daf-16, pry-1, axl-1, ubq-1, lin-23, pop-1
pry-1: apr-1, GSK3B, mig-5, bar-1, gsk-3, axl-1
ced-2: apr-1, PXN, ced-12, ced-5, ABL1, BCAR1
cul-2: tra-1, zyg-11, lrr-1, fem-1, elc-1, rbx-1
dnc-1: npp-4, dnc-2, dnc-3, kxd-1, arp-1, atp-3
mfap-1: krr-1, rps-6, mig-10, prp-38, enri-1, rfip-2, syf-2
tsg-101: W04B5.3, atn-1, klc-1, mvb-12, dnc-2, hgrs-1, vps-37, zen-4
fem-1: tra-1, par-6, cul-2, CUL2, cdl-1, elc-1, fem-2, fem-3
fem-2: par-6, FEM1B, CAMK2A, fem-1, elc-1, fem-3
fem-3: tra-1, par-6, fem-1, PPM1F, elc-1, fem-2
T22F3.3: vps-39, samp-1, Y39B6A.1, npp-9, kle-2, smo-1
mesp-1: hcp-4, zyg-1, tpxl-1, klp-19, mesp-1, plk-1, plk-2
rsa-2: nova-1, ebp-3, spd-5, ebp-1, dlc-1, ifb-2, rsa-1
cogc-3: cogc-2, atn-1, unc-15, mua-6, F33E11.3, spdl-1, lro-1
mcm-6: mcm-4, mcm-2, F32D8.4, fbl-1, vit-6, lev-11
cye-1: cki-2, nova-1, hlh-2, aars-2, bath-42, lev-11
M57.1: T04C9.1, sorb-1, magu-1, gei-18, abl-1, abi-1
magu-1: vab-3, unc-11, ceh-17, ZK1240.1, M57.1, ztf-2
arl-13: pas-4, rps-4, UBE2I, dim-1, daf-14, mel-26, ubc-9
